Set: CACNB2
Species: Homo sapiens
Database: Harmonizome dataset Pathway Commons Protein-Protein Interactions
Description: calcium channel, voltage-dependent, beta 2 subunit. This gene encodes a subunit of a voltage-dependent calcium channel protein that is a member of the voltage-gated calcium channel superfamily. The gene product was originally identified as an antigen target in Lambert-Eaton myasthenic syndrome, an autoimmune disorder. Mutations in this gene are associated with Brugada syndrome. Alternatively spliced variants encoding different isoforms have been described. [provided by RefSeq, Feb 2013] (NCBI Entrez Gene Database, 783)
Link: http://www.ncbi.nlm.nih.gov/gene/783
Set type: interacting protein
Association: protein-protein associations from low-throughput or high-throughput protein-protein interaction data
Measurement: association by data aggregation

Genes (146):
ABCC8 ACTA2 ACTG2 ACTN2 ACTN3 AKAP9 APCS APP C1QBP CACNA1C CALD1 CALM1 CAMK2A CAMK2B CAMK2D CAMK2G CASR CHRNA7 CNGA1 CNGB1 CPLX1 DES DLG4 DMD F10
F13A1 F8 F9 FCN1 FCN2 FCN3 GNB1 GNB2 GNB3 GNB4 GNB5 GNG10 GNG11 GNG12 GNG13 GNG2 GNG3 GNG4 GNG5 GNG7 GNG8 GNGT1 GNGT2 GPR39 GRIN1
GRIN2A GRIN2B GRIN2C GRIN2D HRG INS ITGA1 ITGB5 KCNJ11 KNG1 LMOD1 MASP1 MASP2 MBL2 MYBPC1 MYBPC2 MYBPC3 MYH11 MYH3 MYH6 MYH8 MYL1 MYL12B MYL2 MYL3
MYL4 MYL6 MYL6B MYL9 NEB NEFL NFATC1 NFATC2 NFATC3 PLA2G4A PLG PPFIA1 PPFIA2 PPFIA3 PPFIA4 PPP3CA PPP3CB PPP3R1 PRKACA PRKCA PRKCB PRKCD PRKCE PRKCG PRKCH
PRKCI PRKCQ PRKCZ PXN PYGB PYGL PYGM RAB3A RASGRF1 RASGRF2 RASGRP1 RASGRP2 RASGRP4 REM1 RHO RIMS1 SLC17A7 SNAP25 SORBS1 SORBS3 SPARC STX1A STXBP1 SYT1 SYT5
TCAP TLN1 TMOD1 TNNC1 TNNC2 TNNI1 TNNI2 TNNI3 TNNT1 TNNT2 TNNT3 TPM1 TPM2 TPM3 TPM4 TSPOAP1 TTN UNC13B VAMP2 VCL VIM
